synaptic vesicle cycle
Rattus norvegicus, Gene Ontology annotations

A biological process in which synaptic vesicles are loaded with neurotransmitters, move to the active zone, exocytose and are then recycled via endocytosis, ultimately leading to reloading with neurotransmitters.

Identifier: GO:0099504
Parent terms: is a establishment of localization in cell; is a vesicle-mediated transport in synapse
Child terms with annotated genes: synaptic vesicle exocytosis (63); synaptic vesicle recycling (70); synaptic vesicle clustering (13); synaptic vesicle lumen acidification (20); neurotransmitter loading into synaptic vesicle (10)
Aspect: biological process
Evidence codes: IDA direct assay; IEA electronic annotation; IMP mutant phenotype; ISO sequence orthology

Genes annotated directly (6):
- Atg7 (autophagy related 7): involved in, ISO
- Brsk1 (BR serine/threonine kinase 1): involved in, IEA; ISO
- Stxbp5 (syntaxin binding protein 5): involved in, IDA (occurs in hippocampal formation) PMID:27807164; IMP (occurs in hippocampal formation) PMID:27807164
- Syn1 (synapsin I): involved in, IEA; ISO
- Syn2 (synapsin II): involved in, ISO
- Syn3 (synapsin III): involved in, IEA; ISO

Further genes annotated to more specific terms (161):
Fcho2, Rph3al, Ap3b2, Sv2a, Scrib, Syt11, Cplx2, Snap23, Sptbn2, Ap2s1, Syt12, Ddc, Rab3a, Apba1, Atp6v1b1, Syt5, Bloc1s6, Atp6v1b2, Bcl2l1, Cadps2, Atp6v1a, Trim9, Clta, Unc13b, Stxbp2,
Canx, Ophn1, Rims3, Atp6v1g2, Atp6v0a1, Rims1, Unc13c, Picalm, Ap1s2, Syt1, Rims2, Slc17a6, Ap3m2, Syt3, Erc2, Slc32a1, Cacna1a, Doc2b, Myo5b, Atp8a1, Syt8, Mx1, Sncb, Vamp2, Rab5a,
Dnm2, Th, Rab5al1, Sgip1, Grn, Clcn3, Bin1, Bsn, Slc18a2, Btbd8, Pclo, Stxbp3, Pacsin1, Ston1, Cplx4, Doc2a, Snapin, Syt2, Capn2, Atp6v0d1, Atp6ap2, Synj2, Unc13a, Tbc1d24, Erc1,
Stx11, Snap25, Stxbp1, Nlgn1, Cplx1, Ap2a1, Stx1b, Reln, Dennd1a, Syt7, Snca, Napa, Atp6v1c1, Atp6v1d, Cd24, Atp6v1e1, Nrxn1, Cdk5, Cdh2, Rab27b, Slc17a7, Otof, Apba2, Dnm1l, Cadps,
Rab7a, Syt4, Atp6v0a4, Slc17a8, Eps15l1, Diaph1, Atp6ap1, Snap47, Cltb, Ppfia3, Slc18a1, Rph3a, P2rx7, Ctnnb1, Pik3c3, Sh3gl2, Cplx3, Synj1, Dnm3, Ctbp1, Snap29, Syt10, Dnm1, Vamp1, Cltc,
Syndig1, Stx7, Arf6, Atp6v1f, Git2, Sncg, Stx1a, Fcho1, Ap2m1, Slc18a3, Ap2b1, Ap3d1, Slc17a5, Dnajc6, Stx2, Atp6v1h, Syt9, Atp6v1g1, Ap2a2, Prrt2, Atp6v1g3, Mx2, Snap91, Nlgn3, Prkaca,
Atp6v0c, Efr3a, Ston2, Git1, Sh3gl1, Atp6v0e2, Ap1g1, Syt13, Itsn1, Amph, Vamp7
